Gene list: mx1
Species: Homo sapiens
Database: Harmonizome dataset GeneRIF Biological Term Annotations
Description: MX dynamin-like GTPase 1. This gene encodes a guanosine triphosphate (GTP)-metabolizing protein that participates in the cellular antiviral response. The encoded protein is induced by type I and type II interferons and antagonizes the replication process of several different RNA and DNA viruses. There is a related gene located adjacent to this gene on chromosome 21, and there are multiple pseudogenes located in a cluster on chromosome 4. Alternative splicing results in multiple transcript variants. [provided by RefSeq, Sep 2013] (NCBI Entrez Gene Database, 4599)
Set type: biological term
Association: gene-biological term associations from literature-supported statements describing functions of genes
Measurement: association by literature curation

Genes (7):
MAPK14, CAMP, IRF3, OAS1, STAT1, MX1, CRABP2
